Organism: Caenorhabditis elegans
Source: Alliance of Genome Resources curated wild-type expression

Genes expressed here (3):
- ten-1 (EGF-like domain-containing protein;Teneurin-1;Tox-GHH domain-containing protein): (Nematoda Life Stage, in situ reporter) PMID:15936327
- elt-6 (Transcription factor elt-6): (Nematoda Life Stage, in situ reporter) PMID:11532911
- egl-18 (Putative transcription factor egl-18): (Nematoda Life Stage, in situ reporter) PMID:11532911

Structure: ABpraaaapa
embryonic cell
Identifier: WBbt:0006376
Parent terms: is a embryonic cell
